# GOBP_LIPID_CATABOLIC_PROCESS

Organism: Mus musculus
Source: MSigDB 2026.2.Mm, GO biological process

lipid catabolic process

Members (337):
Lpl, Pnliprp2, Cpt1b, Apoa2, Echdc2, Il1b, Acadvl, Plcg1, Nudt7, Ywhah, Ins2, Pla2g5, Acox2, Plpp6, Cyp27a1, Mlycd, Acot7, Pde3b, Plcd1, Thra, Abcb11, Blvrb, Apoa4, Pla2g12b, Abhd3,
Smpd1, Rarres2, Ptgr1, Lpin2, Lonp2, Asah2, Plcg2, Gpcpd1, Plcb2, Pla2g2c, Gba2, Ppt1, Plin1, Acads, Pla2g2d, Tnf, Abhd12, Acaa2, Eci2, Cidea, Pla2g2f, Pnpla7, Pnpla5, Gdpd1, Pnlip,
Lct, Obp2a, Lypla2, Plin3, Cyp4f14, Gpihbp1, Adora1, Ugt1a7c, Mtor, Apol6, Apoc3, Scarb1, Fitm2, Hsd3b7, Cartpt, Etfa, Clpsl2, Twist1, Acadm, Cps1, Asah1, Abhd2, Prdx6b, Fgf23, Ivd,
Acad10, Cyp4a12b, Enpp2, Acer3, Apoa5, Adra2a, Flvcr2, Amacr, Acadl, Smpd5, Sco1, Adipor1, Pnpla3, Hsd17b4, Gdpd3, Cyp4a32, Lipg, Pla2g6, Gimap3, Sirt6, Acox3, Pla2g4d, Ces1b, Slc27a4, Ces1h,
Abhd12b, Pnpla2, Cyp1b1, Hsd11b1, Pla2g1b, Acaa1b, Akr1c18, Srd5a3, Akr1d1, Hcar2, Naga, Acacb, Ces1f, Psap, Plb1, Ppp1ca, Plaat3, Lipe, Cbr1, Pld2, Pik3cg, Cyp1a2, Oxct1, Sgpl1, Pex13,
Phyh, Neu4, Etfdh, Acot2, Pla1a, Srd5a1, Abcd3, Apoe, Acsbg2, Fmc1, Clstn3, Bco1, Sesn2, Zpbp2, Ddhd2, Cyp26b1, Oxct2a, Echdc1, Prkcd, Cyp4a30b, Abhd16b, Hsd17b10, Endou, Cyp2w1, Fgf21,
Abhd15, Synj1, Eci1, Ldlr, Crat, Ppara, Plcb4, Plcb3, Bscl2, Auh, Nudt8, Sirt2, Cyp19a1, Oxct2b, Pla2g7, Cyp7a1, Abcd1, Apoc2, Fabp1, Acat1, Ins1, Idh1, Cyp4a31, Apoc1, Gcdh,
Eci3, Pla2g12a, Lrcol1, Etfbkmt, Apob, Pla2g4f, Nudt19, Cyp4a10, Hadha, Pld1, Pnpla8, Aadac, Alk, Lipc, Aig1, Pccb, Acoxl, Irs2, Spp1, Ehhadh, Cel, Apoh, Etfb, Etnppl, Abhd6,
Prdx6, Echs1, Smpd4, Sult1e1, Pnpla1, Neu2, Gpld1, Bglap2, Crtc3, Naglu, Aoah, Bco2, Cyp26c1, Adhfe1, Pla2g4c, Acot8, Lpin1, Cyp27b1, Adipoq, Bdh2, Pla2g4e, Cyp4f18, Pak4, Enpp7, Ces1d,
Mgst2, Hint2, Mgll, Lep, Pex7, Irs1, Pla2g10, Cyp4a12a, Faah, Cyp4a29, Ppard, Acad12, Cp, Decr1, Cyp24a1, Gla, Neu1, Pla2g15, Dgkd, Acad11, Sorl1, Slc25a17, Cyp4f40, Vps54, Cbr1b,
Hacl1, Cyp4f15, Cnr1, Hexb, Acer2, Plin5, Pnliprp1, Arsa, Hao1, Ces1c, Pla2g2e, Dpep2, Hexa, Lpin3, Galc, Acsl5, Sctr, Hcar1, Crot, Fabp4, Smpd2, Ces1g, Cyp26a1, Abhd16a, Akt2,
Ech1, Sct, Abcd2, Dpep1, Liph, Adtrp, Pemt, Oc90, Dagla, Ces1e, Mfsd2a, Hsd17b6, Srd5a2, Angptl3, Cpt2, Mmut, Slc27a2, Clps, Hadhb, Aldh1l2, Decr2, Hadh, Tysnd1, Lipi, Pla2g4b,
Cyp46a1, Gimap5, Ilvbl, Tbl1xr1, Gm2a, Acaa1a, Cyp4a14, Neu3, Cpt1a, Acer1, Prkaa1, Cyp1a1, Cyp39a1, Scp2, Pla2g4a, Prkce, Smpd3, Glb1, Hsd17b11, Cidec, Plcb1, Daglb, Ces1a, Abhd5, Akt1,
Akr1c14, Adrb3, Smpdl3b, Hpgd, Inpp5f, Acox1, Gba1, Prkaca, Mtln, Abcd4, Pex2, Pex5

Exact source: GO:0016042
